NB13
Homo sapiens, Harmonizome dataset GDSC Cell Line Gene Expression Profiles

Set type: cell line
Association: gene-cell line associations by differential expression of gene across cell lines
Measurement: gene expression by microarray

High expression (223):
PHF20, HTRA2, DGUOK, PCGF1, UNC5C, SPAST, ANAPC1, MEIS1, PLAC1, DHX57, CELF3, CTNND2, FKTN, PSME4, TMEM177, VEGFD, DBH, CAMSAP1, ST8SIA2, GPN3, NUP88, RANBP1, AUP1, POP1, KCNAB1,
CEP290, CRYGC, RUVBL1, PWP2, TUT4, LRRC40, RPAIN, KYAT1, CDC5L, ADGRA3, SCML2, GATA2, YARS2, CDK8, ELP1, MTIF2, PPP2R2B, WDR19, DOK4, PSMG1, EXOSC9, GFRA2, RAB28, C1D, FAM90A1,
DSE, MAPKAPK5, CEBPZ, MAGEL2, MED28, RBM28, CHST8, PAFAH1B1, RNASEH1, COQ7, ZNF334, DET1, CDKL3, ATXN2, MTF2, DLGAP2, DIABLO, USP39, HIRA, WDR3, LYRM2, ACTR5, PCP4, TBX3, DR1,
LIG3, GUCA1A, SYN3, ZNF74, MED27, CRY1, PMPCB, MNT, PPIH, PFDN4, CHEK2, EXOSC5, SIRT4, ZSCAN12, DNM1L, PHOX2B, POLR3E, DYNLT1, SSB, PHF14, THADA, PLAGL2, RUNDC3B, ZNF302, ACP1,
MYCN, SCN3B, CNGB1, PAPOLG, AURKB, MRPL19, HSF2, SCAPER, RNFT2, LYRM4, BMP7, TPTE, TAC3, DLL3, FAIM2, MPHOSPH10, PFAS, ACTR3B, EYA4, DIDO1, ZMAT4, CXXC4, MAB21L1, PHOX2A, KDM1A,
ZNF573, ZFYVE9, RBBP9, BAGE, LRRN3, THOC5, CLASP1, TMEFF1, LIAS, FGL1, ZNF84, THBS4, IQCB1, MYCNOS, MYT1, ANAPC10, PSMB6, SMARCA5, ZNF749, AMHR2, TBC1D19, NCAPD2, YPEL1, PDCD2, SNRNP27,
ENO3, HTR3A, MTX2, RNGTT, SRPK1, GUF1, PCMT1, ACAT2, KLHL23, PEX5, PJA1, ARID3B, TLX2, HDAC2, MAP3K7, CEP76, NLGN4Y, ELAVL4, TH, NUP205, COG5, STX2, CRH, DGKI, PPP3R1,
SLC6A2, MTERF1, MDN1, WDR12, CHRNA5, WDR77, DLGAP4, ME2, DUS4L, SH3BP5, SNAP91, MAK16, USP24, LRRTM2, PRPF4, ZNF268, ODC1, HIC2, R3HDM1, TMEM33, REV1, ZNF133, POLR3F, UCK2, MSH6,
ALMS1, MRPL39, ZNF510, FEV, HABP4, PPEF1, DMXL2, DNAJC2, HAND2-AS1, SLC2A3P1, RAI2, INPP5E, EXOSC8, NCOA6, KCNJ12, AMMECR1, SST, PIMREG, SIRT5, RCN2, SRPK2, HMX1, TG

Low expression (387):
ACTG1, TMEM185B, DHRS4, CASP8, INSIG1, FLI1, ZNF280D, SUMO3, PACS1, SLCO4A1, RNF19A, SAMD9, TGFB3, ROCK1, ITGA2, TRAF5, TRA, GRM1, NAAA, PER3, PLP2, P4HTM, BCAP29, ZMYM6, SERPINA1,
CRYBG1, ZNF557, TNFSF15, POLD4, PTPRE, HLA-C, SGSM3, H3C8, MYH8, CPA2, OGFR, APOL6, SLC25A3, INPP1, CYP2U1, IL6R, PLAG1, HTR1A, PPFIA1, KDM4C, TNFSF18, GKN1, PHF11, ZFP36L1, INHBA,
MSH5, APOBEC3B, CNTN6, TRIM38, UGT2B15, SMPDL3A, EDN3, FXYD5, CEP170B, GJA10, GATM, PSMB8, ABCA8, OS9, C5, SUCLG2, LGALS9, IFITM1, RREB1, LRP10, PTPN14, OR12D3, SIVA1, MT1E, CCNJL,
FBXW4, PRRG4, H2AJ, MICALL2, ACY1, ITPKB, AGBL2, CTSE, RBM5, ANGPTL7, WWTR1, LRPAP1, PPP1CA, FAM124B, ANXA2, MBD1, ALOX12B, SLK, LRRC19, ELL2, IL12RB1, FCGR2A, PLG, GMEB1, EIF5,
MAP3K11, SPRY4, CFLAR, RECK, OR7E47P, CLIC1, MTA2, RPS8, CD84, TLR1, MYD88, MYO7B, H3C7, CYB5R1, IFNA5, FADD, P4HB, CLPTM1, FGF5, PITX1, CBX7, NEUROD2, FBP2, CCDC69, KL,
H2BC10, TPT1, PDE11A, ULBP1, SOX13, MICB, FAM111A, EGFL7, MRPL35, ERN1, GSTT1, ECHDC2, SYNGR2, FGF22, CTSW, PRM2, ATF7IP2, ERAP1, PIGO, UBE2E3, ANXA2P2, FUT4, HSPB3, HSPA6, PRICKLE3,
PIEZO2, MYC, DRAM1, EFNA1, HOXA9, CRYAB, RPL23A, KIF25, RYR2, CSN3, DUSP5, RUNX1, AOX1, NEU3, ARFIP2, PBLD, ABCF3, LLGL2, RAB5B, ALOX5, FPR1, FNTB, ZNF544, IFI35, ELF4,
IL25, SUSD6, NPAS2, PANX1, MLN, TM9SF3, SIRT3, WIPF2, KCNIP2, LAMA4, CCN1, CYP2A7P1, ACP2, FAS, ONECUT1, ELOVL1, ADGRG6, HLA-B, SPAG6, VPS50, GATA4, TINF2, HSPA1L, ANXA2P1, OLFM4,
KLK7, RPP25, PMVK, UGT2B28, DSP, SELENOP, JCAD, ATXN7L1, KLF6, LINC00869, DOK2, PLXDC1, FUT9, ACTC1, AKT1, ANXA4, CNTN5, KCNQ1, CYP4F11, IRAG2, LY75, IL27RA, MYH2, CCL7, ITM2A,
HIF1AN, NUMB, ARF6, MR1, KHNYN, RCN1, SAMSN1, GYS2, GRHPR, TAPBP, NKX3-2, ELF1, TCHH, PTHLH, NR5A2, KITLG, ITGB6, MT1H, ITPKC, PFKP, TMBIM4, LTB4R2, CAPN1, IL4, SP100,
HLA-G, DIRAS3, ACOT9, DNAJC4, DOCK1, TGFBR2, CCN2, ABCC9, TAP1, EDDM3B, GPRC5C, RCE1, EHBP1L1, CD101, HLA-E, RAB27B, LITAF, APEH, GOLPH3, ZNF471, ZNF226, APOB, ARHGAP1, CNMD, CRTAM,
ENTPD2, RPS6KA4, ITGA5, CTAGE1, TMBIM1, EPHB4, HCG4, MYOG, LDHC, OPHN1, FIBP, CRISPLD2, ADGRE5, H3C10, GRM3, MIA2, GADD45B, TPRA1, ERO1B, MT1G, SLC25A28, LASP1, DEFA5, MAP3K5, ST14,
IL18R1, SPOCK3, HPS1, PNPO, HUWE1, PITPNM3, QPCT, TCL1A, OR10H1, BCL2A1, SP110, PTER, TMEM109, EEF1A1, COTL1, HOXD13, MARK3, MBP, NCKIPSD, C9, FTH1P5, GMPPB, NPY4R, GVINP1, TMEM63A,
HMG20B, ETV5, TNXB, PAX1, DDB2, SLC12A7, FEZF2, SSH3, AMACR, SLC13A2, PPIA, IL17A, FBXO4, C1QTNF1, ABCC3, HOXA11, IRAK4, PSME1, SPP2, HOXB6, RIBC2, INO80B, GUCY1B2, CDCA4, F2,
GPR137, SDCCAG8, COL10A1, DKK1, SERPINE1, RNH1, INPPL1, MEOX2, AGPAT2, PRKAG1, IGF2, HRH1, BBOX1, MOCOS, MGP, BAG5, CD70, RNASE4, TAPBPL, H6PD, CRLF2, EVPL, ARID5B, GJB1, PDGFD,
PARP12, GIMAP6, GJC2, KRT32, GSTK1, NPC2, PLEKHF2, GJA8, HFE, MT1X, PPP2R5A, APOBEC3G
